Organism: Homo sapiens
Source: DisGeNET, curated associations
Class: Disease or Syndrome

Associated genes (4):
- AR (androgen receptor): score 0.36; ORPHANET; 0 papers
- SMN1 (survival of motor neuron 1, telomeric): score 0.30; CTD; 5 papers
- SMN2 (survival of motor neuron 2, centromeric): score 0.30; CTD; 1 papers
- TRPV4 (transient receptor potential cation channel subfamily V member 4): score 0.30; CTD; 1 papers

Disease: Bulbospinal Neuronopathy
UMLS: C0393547
